GO term: peroxiredoxin activity
Species: Escherichia coli K-12
Database: Gene Ontology annotations
Description: Catalysis of the reaction: [protein]-dithol + ROOH = [protein]-disulfide + H2O + ROH.
Identifier: GO:0051920
Synonyms: PRDX activity; Prx activity
Parent terms: is a peroxidase activity
Child terms with annotated genes: NADH-dependent peroxiredoxin activity (2); thioredoxin-dependent peroxiredoxin activity (4)
Aspect: molecular function
Evidence codes: IBA biological aspect of ancestor; IDA direct assay; IEA electronic annotation

Genes annotated directly (3):
- btuE (thioredoxin/glutathione peroxidase BtuE): enables, IEA
- ahpC (alkyl hydroperoxide reductase, AhpC component): enables, IEA
- osmC (osmotically inducible peroxiredoxin OsmC): enables, IDA PMID:20463026; IBA; IEA

Further genes annotated to more specific terms (3):
ahpF, bcp, tpx
